HP_NEOPLASM_OF_THE_ADRENAL_CORTEX
Homo sapiens, MSigDB 2026.2.Hs, Human Phenotype Ontology

Neoplasm of the adrenal cortex. The presence of a neoplasm of the adrenal cortex. [https://orcid.org/0000-0002-0736-9199]

Exact source: HP:0100641

Members (28):
CHEK2, CYP11B2, MDM2, KCNE3, SCN4A, APC, ZNRF3, SDHA, SDHC, CYP11B1, CDKN1C, PTEN, IDH2, PRKAR1A, MEN1, CACNA1S, CTNNB1, SDHB, KCNQ1OT1, CDKN2A, TP53, CDKN1B, CLCN2, KCNQ1, TERT,
IDH1, CDKN2B, IGF2
